Organism: Homo sapiens
Source: Harmonizome dataset DisGeNET Gene-Disease Associations
Set type: disease
Association: gene-disease associations curated from genetic association studies
Measurement: genetic association by data aggregation from genome-wide association and other genetic association studies

Genes (16):
- B4GALNT1 (beta-1,4-N-acetyl-galactosaminyltransferase 1)
- SERAC1 (serine active site containing 1)
- ZFYVE26 (zinc finger FYVE-type containing 26)
- KIF1A (kinesin family member 1A)
- TUBB4A (tubulin beta 4A class IVa)
- ATP13A2 (ATPase cation transporting 13A2)
- ARL6IP1 (ARL6 interacting reticulophagy regulator 1)
- EXOSC3 (exosome component 3)
- ALS2 (alsin Rho guanine nucleotide exchange factor ALS2)
- GPT2 (glutamic--pyruvic transaminase 2)
- ALDH18A1 (aldehyde dehydrogenase 18 family member A1)
- ATXN3 (ataxin 3)
- SPG7 (SPG7 matrix AAA peptidase subunit, paraplegin)
- TFG (trafficking from ER to golgi regulator)
- FXN (frataxin)
- SPG11 (SPG11 vesicle trafficking associated, spatacsin)

Set: Complicated Hereditary Spastic Paraplegia
Link: https://www.disgenet.org/browser/0/1/0/C0393556
